Organism: Mus musculus
Source: miEAA, NPInter mature

microRNAs (3):
- mmu-miR-205-5p
- mmu-miR-22-3p
- mmu-miR-6240

microRNA set: Erbb3
